Synaptic term: postsynaptic specialization, intracellular component
Species: Homo sapiens
Database: SynGO
GO term: GO:0099091

Annotated genes (9):
- GPHN (gephyrin): PMID 9714149 (intacttissue, em, antibody); PMID 19955355 (intacttissue, em, antibody)
- LYN (LYN proto-oncogene, Src family tyrosine kinase): PMID 14529711 (intacttissue, nonneuron, wb, generic, ip, antibody)
- ZDHHC5 (zDHHC palmitoyltransferase 5): PMID 26334723 (cultneuron, confocal, ip, overexpression, antibody)
- LCK (LCK proto-oncogene, Src family tyrosine kinase): PMID 14529711 (intacttissue, wb, generic, antibody)
- SRC (SRC proto-oncogene, non-receptor tyrosine kinase): PMID 14529711 (intacttissue, nonneuron, wb, generic, ip, antibody)
- YES1 (YES proto-oncogene 1, Src family tyrosine kinase): PMID 14529711 (intacttissue, nonneuron, wb, generic, ip, antibody)
- SRGN (serglycin): PMID 19766573 (intacttissue, em, confocal, wb, generic, antibody)
- AKAP1 (A-kinase anchoring protein 1): PMID 11716788 (intacttissue, confocal, antibody)
- NOS1 (nitric oxide synthase 1): PMID 12388603 (intacttissue, em, antibody)
